Organism: Mus musculus
Source: Gene Ontology annotations
Aspect: biological process
Evidence codes: IDA direct assay; IEA electronic annotation; IMP mutant phenotype; ISO sequence orthology; ISS sequence or structural similarity

Genes annotated directly (6):
- Shank1 (SH3 and multiple ankyrin repeat domains 1): acts upstream of positive effect, IMP PMID:18272690
- Plp1 (proteolipid protein (myelin) 1): involved in, ISO
- Mef2c (myocyte enhancer factor 2C): acts upstream of negative effect, IMP (occurs in dentate gyrus of hippocampal formation) PMID:18599438
- Nrxn1 (neurexin I): acts upstream of, IDA PMID:19098102; IDA PMID:20869594
- Adrb2 (adrenergic receptor, beta 2): involved in, IEA; ISO
- Nlgn1 (neuroligin 1): involved in, ISS; ISO

GO term: AMPA selective glutamate receptor signaling pathway
The series of molecular signals initiated by glutamate binding to an AMPA-selective glutamate receptor on the surface of the target cell, followed by the movement of ions through a channel in the receptor complex, and ending with the regulation of a downstream cellular process, e.g. transcription.
Identifier: GO:0098990
Parent terms: is a ionotropic glutamate receptor signaling pathway
